Organism: Macaca mulatta
Source: Gene Ontology annotations
Aspect: molecular function
Evidence codes: IBA biological aspect of ancestor; IEA electronic annotation

Genes annotated directly (1):
- RXYLT1 (ribitol xylosyltransferase 1): enables, IEA; IBA

GO term: ribitol beta-1,4-xylosyltransferase activity
Catalysis of the reaction: UDP-D-xylose + D-ribitol 5-phosphate-R = UDP + beta1,4-xylosyl-D-ribitol 5-phosphate-R.
Identifier: GO:0120053
Parent terms: is a UDP-xylosyltransferase activity
